GOBP_AMEBOIDAL_TYPE_CELL_MIGRATION
Homo sapiens, MSigDB 2026.2.Hs, GO biological process

ameboidal-type cell migration

Exact source: GO:0001667

Members (184):
ACTA2, ACVR1B, ACVR1C, ACVR2B, ADAM9, ADIPOR1, AGO2, AKAP12, AKT1, AMOT, AMOTL1, AMOTL2, ANLN, APELA, APPL1, APPL2, ARF6, ARHGAP4, ARHGDIB, ARHGEF7, ARSB, BAG4, BMP4, BMP7, BMPR2,
C1QBP, CALR, CAPN7, CCN3, CD63, CDC42, CENPV, CER1, CLASP1, CLASP2, CLN3, CORO1C, CRB2, CTSH, CYGB, DAAM2, DAB2IP, DDR2, DMTN, DOCK1, DOCK5, DUSP10, EDN1, EDNRA, ENPP2,
EPB41L4B, EPPK1, ERBB4, EVL, FAT2, FBN2, FER, FERMT1, FGF10, FGF2, FGF7, FN1, FOLR1, GDNF, GFAP, GJA1, GLIPR2, GNA12, GPC3, HAS1, HAS2, HBEGF, HDAC6, HIF1A, HTR2B,
HYAL2, IFNG, IL4, INSL3, IQGAP1, IQSEC1, ITGA2, ITGA4, ITGB1, ITGB1BP1, ITGB3, ITGB7, KANK1, KANK2, KIT, KRT16, KRT2, LRG1, MACF1, MACIR, MAP4K4, MAPRE2, MARVELD3, MCC, MEGF8,
MIR130A, MIR145, MIR15B, MIR16-1, MIR19A, MIR19B1, MIR221, MIR222, MIR379, MMP2, MMP9, MSTN, MTA2, MTOR, NANOS1, NODAL, NRP1, NRP2, NRTN, OCLN, PAK1, PDLIM1, PFN1, PFN2, PHACTR4,
PHOX2B, PITX2, PKN1, PKN2, PKN3, PLCG1, PLCG2, PLEC, PML, PPM1F, PRKCE, PRR5L, PTEN, PTK2, PTPN23, PTPRG, PTPRR, RAB11A, RAB25, RAC1, RADIL, RCC2, RFFL, ROCK1, RREB1,
RTN4, SASH1, SDC4, SEMA3A, SEMA3C, SEMA3D, SEMA3F, SHH, SMAD2, SMAD3, SMAD4, SMURF2, SOX10, SOX8, SOX9, SRC, SRGAP2, SYDE1, TAC1, TACR1, TACSTD2, TBX1, TESK1, TGFB1, TGFB2,
TGFBR1, THBS1, TIMP1, TMIGD1, TNS1, VEGFA, VIL1, YTHDF3, ZEB2
